Organism: Mus musculus
Source: Alliance of Genome Resources curated wild-type expression
Aspect: anatomical structure

Genes expressed here (57):
- Amhr2 (anti-Mullerian hormone type 2 receptor): (TS25, RNA in situ)
- Axin2 (axin 2): (TS25, RNA in situ)
- Baz2a (bromodomain adjacent to zinc finger domain, 2A): (TS25, RNA in situ)
- Bmi1 (Bmi1 proto-oncogene, polycomb ring finger): (TS25, RNA in situ)
- Bmp2 (bone morphogenetic protein 2): (TS25, RNA in situ)
- Cd24a (CD24a antigen): (TS28, RNA in situ); (TS25, RNA in situ)
- Cdh1 (cadherin 1): (TS25, RNA in situ); (TS28, RNA in situ)
- Dnmt1 (DNA methyltransferase 1): (TS26, RNA in situ); (TS25, RNA in situ); 3 more
- Dnmt3a (DNA methyltransferase 3A): (TS25, RNA in situ); (TS27, RNA in situ); 3 more
- Dnmt3b (DNA methyltransferase 3B): (TS25, RNA in situ); (TS24, RNA in situ); 1 more
- Eaf2 (ELL associated factor 2): (TS25, RNA in situ)
- Esrrg (estrogen-related receptor gamma): (TS25, RNA in situ)
- Fgf9 (fibroblast growth factor 9): (TS25, RNA in situ)
- Fzd7 (frizzled class receptor 7): (TS25, RNA in situ)
- Gata2 (GATA binding protein 2): (TS23, RNA in situ)
- Grhl2 (grainyhead like transcription factor 2): (TS25, RNA in situ)
- Ilf3 (interleukin enhancer binding factor 3): (TS25, RNA in situ)
- Itga3 (integrin alpha 3): (TS25, RNA in situ)
- Itga6 (integrin alpha 6): (TS25, RNA in situ)
- Jag1 (jagged 1): (TS25, RNA in situ)
- Kdm1a (lysine (K)-specific demethylase 1A): (TS24, RNA in situ); (TS23, RNA in situ); 4 more
- Kit (Kit proto-oncogene receptor tyrosine kinase): (TS25, RNA in situ)
- Kremen1 (kringle containing transmembrane protein 1): (TS25, RNA in situ)
- Krt14 (keratin 14): (TS25, RNA in situ)
- Krt20 (keratin 20): (TS25, RNA in situ)
- Krt7 (keratin 7): (TS25, RNA in situ)
- Lrp5 (low density lipoprotein receptor-related protein 5): (TS25, RNA in situ); (TS28, RNA in situ)
- Mbd2 (methyl-CpG binding domain protein 2): (TS26, RNA in situ); (TS25, RNA in situ); 2 more
- Mif (macrophage migration inhibitory factor (glycosylation-inhibiting factor)): (TS25, RNA in situ)
- Ndrg2 (N-myc downstream regulated gene 2): (TS23, RNA in situ)
- Nkx3-1 (NK3 homeobox 1): (TS26, RNA in situ); (TS25, RNA in situ)
- Pelo (pelota mRNA surveillance and ribosome rescue factor): (TS25, RNA in situ)
- Ptk2 (PTK2 protein tyrosine kinase 2): (TS25, RNA in situ)
- Rac1 (Rac family small GTPase 1): (TS25, RNA in situ)
- Rgs5 (regulator of G-protein signaling 5): (TS25, RNA in situ)
- Rnf187 (ring finger protein 187): (TS25, RNA in situ)
- Ror2 (receptor tyrosine kinase-like orphan receptor 2): (TS25, RNA in situ)
- Rtn2 (reticulon 2 (Z-band associated protein)): (TS23, RNA in situ)
- Satb1 (special AT-rich sequence binding protein 1): (TS23, RNA in situ)
- Six6 (sine oculis-related homeobox 6): (TS23, RNA in situ)
- Snai3 (snail family zinc finger 3): (TS25, RNA in situ)
- Sprr1a (small proline-rich protein 1A): (TS28, RNA in situ); (TS25, RNA in situ)
- Tmprss2 (transmembrane protease, serine 2): (TS25, RNA in situ)
- Twist1 (twist basic helix-loop-helix transcription factor 1): (TS25, RNA in situ)
- Upk1b (uroplakin 1B): (TS25, RNA in situ)
- Upk3a (uroplakin 3A): (TS25, RNA in situ)
- Wdr77 (WD repeat domain 77): (TS25, RNA in situ)
- Wif1 (Wnt inhibitory factor 1): (TS27, RNA in situ)
- Wnt10a (WNT family member 10A): (TS25, RNA in situ); (TS28, RNA in situ)
- Wnt16 (WNT family member 16): (TS25, RNA in situ)
- Wnt2 (WNT family member 2): (TS28, RNA in situ)
- Wnt2b (wingless-type MMTV integration siteWNT): (TS25, RNA in situ)
- Wnt3a (WNT family member 3A): (TS25, RNA in situ); (TS28, RNA in situ)
- Wnt4 (WNT family member 4): (TS28, RNA in situ); (TS25, RNA in situ)
- Wnt5a (WNT family member 5A): (TS28, RNA in situ)
- Wnt6 (WNT family member 6): (TS25, RNA in situ); (TS28, RNA in situ)
- Wnt7b (WNT family member 7B): (TS28, RNA in situ); (TS25, RNA in situ)

Further genes annotated to more specific terms (3):
Lef1, Lrp6, Sema3c

Structure: epithelium of ventral pelvic urethra of male
Identifier: EMAPA:32258
Parent terms: part of epithelium of pelvic urethra of male
Child terms with annotated genes: basal cell layer of ventral pelvic urethra of male (42); superficial cell layer of ventral pelvic urethra of male (24); intermediate cell layer of ventral pelvic urethra of male (37)
